armadillo repeat domain binding
Homo sapiens, Harmonizome dataset GO Molecular Function Annotations 2023

Interacting selectively and non-covalently with the armadillo repeat domain of a protein, an approximately 40 amino acid long tandemly repeated sequence motif first identified in the Drosophila segment polarity protein armadillo. Arm-repeat proteins are involved in various processes, including intracellular signalling and cytoskeletal regulation. (Gene Ontology, GO_0070016)

Link: http://amigo.geneontology.org/amigo/term/GO:0070016
Set type: molecular function
Association: gene-molecular function associations from curated gene annotations
Measurement: association by literature curation

Genes (8):
AXIN1 CNOT1 CTNNBIP1 LEF1 STRN STRN3 STRN4 TCF7L2
